Organism: Homo sapiens
Source: Harmonizome dataset Phosphosite Textmining Biological Term Annotations
Set type: biological term
Association: protein-biological term associations by occurrence of biological term in abstracts of publications describing phosphosite on protein
Measurement: association by text-mining

Genes (136):
- DAZAP1 (DAZ associated protein 1)
- CDK5 (cyclin dependent kinase 5)
- RPS6KA5 (ribosomal protein S6 kinase A5)
- CCR5 (C-C motif chemokine receptor 5)
- MYL12B (myosin light chain 12B)
- PTK2B (protein tyrosine kinase 2 beta)
- CIITA (class II major histocompatibility complex transactivator)
- PRKCE (protein kinase C epsilon)
- PAK1 (p21 (RAC1) activated kinase 1)
- MYD88 (MYD88 innate immune signal transduction adaptor)
- IKBKB (inhibitor of nuclear factor kappa B kinase subunit beta)
- VIM (vimentin)
- WAS (WASP actin nucleation promoting factor)
- IL6ST (interleukin 6 cytokine family signal transducer)
- IRF3 (interferon regulatory factor 3)
- CLEC12B (C-type lectin domain family 12 member B)
- STAT5B (signal transducer and activator of transcription 5B)
- CEBPB (CCAAT enhancer binding protein beta)
- NFKBIA (NFKB inhibitor alpha)
- NR1H3 (nuclear receptor subfamily 1 group H member 3)
- MAPK14 (mitogen-activated protein kinase 14)
- HMGB1 (high mobility group box 1)
- MAP3K8 (mitogen-activated protein kinase kinase kinase 8)
- FCGR2A (Fc gamma receptor IIa)
- ABCA1 (ATP binding cassette subfamily A member 1)
- SYK (spleen associated tyrosine kinase)
- PAK2 (p21 (RAC1) activated kinase 2)
- SQSTM1 (sequestosome 1)
- CTTN (cortactin)
- CASP1 (caspase 1)
- ATF1 (activating transcription factor 1)
- RAF1 (Raf-1 proto-oncogene, serine/threonine kinase)
- THOC5 (THO complex subunit 5)
- GUCY1B1 (guanylate cyclase 1 soluble subunit beta 1)
- ESR1 (estrogen receptor 1)
- JAK1 (Janus kinase 1)
- SH2B1 (SH2B adaptor protein 1)
- PIAS1 (protein inhibitor of activated STAT 1)
- S100A9 (S100 calcium binding protein A9)
- IRS1 (insulin receptor substrate 1)
- PLD2 (phospholipase D2)
- CD74 (CD74 molecule)
- VASP (vasodilator stimulated phosphoprotein)
- MAP2K1 (mitogen-activated protein kinase kinase 1)
- PRKCD (protein kinase C delta)
- IKBKE (inhibitor of nuclear factor kappa B kinase subunit epsilon)
- H3C1 (H3 clustered histone 1)
- SIK2 (salt inducible kinase 2)
- GAB2 (GRB2 associated binding protein 2)
- MIF (macrophage migration inhibitory factor)
- TP53 (tumor protein p53)
- ITGB3 (integrin subunit beta 3)
- LCP1 (lymphocyte cytosolic protein 1)
- PDHA1 (pyruvate dehydrogenase E1 subunit alpha 1)
- POLR2A (RNA polymerase II subunit A)
- CREB1 (cAMP responsive element binding protein 1)
- STAT5A (signal transducer and activator of transcription 5A)
- NOTCH2 (notch receptor 2)
- HCK (HCK proto-oncogene, Src family tyrosine kinase)
- PPARG (peroxisome proliferator activated receptor gamma)
- BAD (BCL2 associated agonist of cell death)
- LIPE (lipase E, hormone sensitive type)
- SMAD6 (SMAD family member 6)
- ENAH (ENAH actin regulator)
- RB1 (RB transcriptional corepressor 1)
- PDE4A (phosphodiesterase 4A)
- ATF2 (activating transcription factor 2)
- ULK1 (unc-51 like autophagy activating kinase 1)
- HNRNPA0 (heterogeneous nuclear ribonucleoprotein A0)
- FRK (fyn related Src family tyrosine kinase)
- STAT3 (signal transducer and activator of transcription 3)
- ADAM17 (ADAM metallopeptidase domain 17)
- PDE4D (phosphodiesterase 4D)
- IRF5 (interferon regulatory factor 5)
- EIF2B5 (eukaryotic translation initiation factor 2B subunit epsilon)
- PXN (paxillin)
- MAPK1 (mitogen-activated protein kinase 1)
- SOCS3 (suppressor of cytokine signaling 3)
- TAB1 (TGF-beta activated kinase 1 (MAP3K7) binding protein 1)
- THEMIS2 (thymocyte selection associated family member 2)
- SPI1 (Spi-1 proto-oncogene)
- SRC (SRC proto-oncogene, non-receptor tyrosine kinase)
- ZAP70 (zeta chain of T cell receptor associated protein kinase 70)
- WASL (WASP like actin nucleation promoting factor)
- DOK2 (docking protein 2)
- MAPK8 (mitogen-activated protein kinase 8)
- CSF1R (colony stimulating factor 1 receptor)
- ACACA (acetyl-CoA carboxylase alpha)
- YWHAZ (tyrosine 3-monooxygenase/tryptophan 5-monooxygenase activation protein zeta)
- NFATC4 (nuclear factor of activated T cells 4)
- FOXO1 (forkhead box O1)
- STAT1 (signal transducer and activator of transcription 1)
- GSK3B (glycogen synthase kinase 3 beta)
- RPS6KB1 (ribosomal protein S6 kinase B1)
- GSK3A (glycogen synthase kinase 3 alpha)
- MST1R (macrophage stimulating 1 receptor)
- EPRS1 (glutamyl-prolyl-tRNA synthetase 1)
- HSPB1 (heat shock protein family B (small) member 1)
- ZFP36 (ZFP36 zinc finger CCCH-type)
- PPP2CA (protein phosphatase 2 catalytic subunit alpha)
- MAP2K6 (mitogen-activated protein kinase kinase 6)
- EZR (ezrin)
- BCL2L11 (BCL2 like 11)
- RUNX1 (RUNX family transcription factor 1)
- OPTN (optineurin)
- JAK2 (Janus kinase 2)
- NRIP1 (nuclear receptor interacting protein 1)
- PTK2 (protein tyrosine kinase 2)
- PRKCB (protein kinase C beta)
- PELI1 (pellino E3 ubiquitin protein ligase 1)
- MPL (MPL proto-oncogene, thrombopoietin receptor)
- RIPK2 (receptor interacting serine/threonine kinase 2)
- CD300LB (CD300 molecule like family member b)
- IL1A (interleukin 1 alpha)
- CHUK (component of inhibitor of nuclear factor kappa B kinase complex)
- PRKCA (protein kinase C alpha)
- SIRPA (signal regulatory protein alpha)
- RPL13A (ribosomal protein L13a)
- JUN (Jun proto-oncogene, AP-1 transcription factor subunit)
- RANBP3 (RAN binding protein 3)
- PLIN1 (perilipin 1)
- CD200R1 (CD200 receptor 1)
- AKT1 (AKT serine/threonine kinase 1)
- EIF2AK2 (eukaryotic translation initiation factor 2 alpha kinase 2)
- JUNB (JunB proto-oncogene, AP-1 transcription factor subunit)
- MAPK3 (mitogen-activated protein kinase 3)
- RTN4 (reticulon 4)
- CD84 (CD84 molecule)
- NOS3 (nitric oxide synthase 3)
- NLRC4 (NLR family CARD domain containing 4)
- ELK1 (ETS transcription factor ELK1)
- CFLAR (CASP8 and FADD like apoptosis regulator)
- ETS2 (ETS proto-oncogene 2, transcription factor)
- PRKAA1 (protein kinase AMP-activated catalytic subunit alpha 1)
- PDLIM2 (PDZ and LIM domain 2)
- RELA (RELA proto-oncogene, NF-kB subunit)

Set: macrophages
